# Thymus-vascular Associated Smooth Muscle Cell

Organism: Homo sapiens
Source: Enrichr library Tabula Sapiens
Set type: marker genes of a cell type
Resource: https://tabula-sapiens-portal.ds.czbiohub.org/

Genes (100):
- RPS3A (ribosomal protein S3A)
- RPL37A (ribosomal protein L37a)
- PPP1R14A (protein phosphatase 1 regulatory inhibitor subunit 14A)
- RPLP0 (ribosomal protein lateral stalk subunit P0)
- EGR1 (early growth response 1)
- RPL13A (ribosomal protein L13a)
- EEF1A1 (eukaryotic translation elongation factor 1 alpha 1)
- RPL8 (ribosomal protein L8)
- RPL28 (ribosomal protein L28)
- RPS4X (ribosomal protein S4 X-linked)
- RPL32 (ribosomal protein L32)
- RPL41 (ribosomal protein L41)
- TPT1 (tumor protein, translationally-controlled 1)
- RPL37 (ribosomal protein L37)
- GAPDH (glyceraldehyde-3-phosphate dehydrogenase)
- FABP4 (fatty acid binding protein 4)
- IFITM3 (interferon induced transmembrane protein 3)
- LGALS1 (galectin 1)
- FLNA (filamin A)
- RHOB (ras homolog family member B)
- RPL21 (ribosomal protein L21)
- MT-ND4 (mitochondrially encoded NADH dehydrogenase 4)
- RPL5 (ribosomal protein L5)
- S100A6 (S100 calcium binding protein A6)
- S100A4 (S100 calcium binding protein A4)
- TMSB4X (thymosin beta 4 X-linked)
- H3-3B (H3.3 histone B)
- RPL18 (ribosomal protein L18)
- RPLP2 (ribosomal protein lateral stalk subunit P2)
- MYLK (myosin light chain kinase)
- ACTA2 (actin alpha 2, smooth muscle)
- RPL18A (ribosomal protein L18a)
- APOE (apolipoprotein E)
- VIM (vimentin)
- NR4A1 (nuclear receptor subfamily 4 group A member 1)
- FAU (FAU ubiquitin like and ribosomal protein S30 fusion)
- DSTN (destrin, actin depolymerizing factor)
- ACTG2 (actin gamma 2, smooth muscle)
- FTH1 (ferritin heavy chain 1)
- ZFP36 (ZFP36 zinc finger CCCH-type)
- PTMA (prothymosin alpha)
- MT-CO2 (mitochondrially encoded cytochrome c oxidase II)
- TPM1 (tropomyosin 1)
- RPS28 (ribosomal protein S28)
- ADAMTS1 (ADAM metallopeptidase with thrombospondin type 1 motif 1)
- ACTG1 (actin gamma 1)
- RPS19 (ribosomal protein S19)
- TAGLN (transgelin)
- MGP (matrix Gla protein)
- HSPB1 (heat shock protein family B (small) member 1)
- RPS27 (ribosomal protein S27)
- RPS6 (ribosomal protein S6)
- RPL19 (ribosomal protein L19)
- MT-ND2 (mitochondrially encoded NADH dehydrogenase 2)
- RPL12 (ribosomal protein L12)
- CEBPD (CCAAT enhancer binding protein delta)
- RPS8 (ribosomal protein S8)
- TIMP3 (TIMP metallopeptidase inhibitor 3)
- SPARCL1 (SPARC like 1)
- RPL3 (ribosomal protein L3)
- C11orf96 (chromosome 11 open reading frame 96)
- CSRP1 (cysteine and glycine rich protein 1)
- RPS27A (ribosomal protein S27a)
- MYL9 (myosin light chain 9)
- RPL34 (ribosomal protein L34)
- ADIRF (adipogenesis regulatory factor)
- DES (desmin)
- CALD1 (caldesmon 1)
- MT1M (metallothionein 1M)
- TPM2 (tropomyosin 2)
- RPS15 (ribosomal protein S15)
- GADD45B (growth arrest and DNA damage inducible beta)
- MT-ND1 (mitochondrially encoded NADH dehydrogenase 1)
- RPL11 (ribosomal protein L11)
- MT-ATP6 (mitochondrially encoded ATP synthase 6)
- MYL6 (myosin light chain 6)
- CST3 (cystatin C)
- MT-CO1 (mitochondrially encoded cytochrome c oxidase I)
- RPL30 (ribosomal protein L30)
- FOS (Fos proto-oncogene, AP-1 transcription factor subunit)
- RPS23 (ribosomal protein S23)
- MT-CYB (mitochondrially encoded cytochrome b)
- RPS18 (ribosomal protein S18)
- RPL35A (ribosomal protein L35a)
- MT2A (metallothionein 2A)
- IGFBP7 (insulin like growth factor binding protein 7)
- RPL7A (ribosomal protein L7a)
- RPL14 (ribosomal protein L14)
- FTL (ferritin light chain)
- RPS14 (ribosomal protein S14)
- MT-CO3 (mitochondrially encoded cytochrome c oxidase III)
- RPS3 (ribosomal protein S3)
- RPS13 (ribosomal protein S13)
- CCL2 (C-C motif chemokine ligand 2)
- RPS2 (ribosomal protein S2)
- MYH11 (myosin heavy chain 11)
- IGFBP5 (insulin like growth factor binding protein 5)
- MT-ND3 (mitochondrially encoded NADH dehydrogenase 3)
- CRYAB (crystallin alpha B)
- RPLP1 (ribosomal protein lateral stalk subunit P1)
